Organism: Homo sapiens
Source: Harmonizome dataset GO Biological Process Annotations 2015
Set type: biological process

Genes (1):
- SERPINE2 (serpin family E member 2)

Set: cerebellar granular layer morphogenesis
The process in which the anatomical structure of the cerebellar granular layer is generated and organized. The granular layer is the innermost layer of the cerebellar cortex. This layer contains densely packed small neurons, mostly granule cells. Some Golgi cells are found at the outer border. Granule neurons send parallel fibers to the upper molecular layer, where they synapse with Purkinje cell dendrites. Mossy fibers from the pontine nuclei in the white matter synapse with granule cell axons, Golgi cell axons and unipolar brush interneuron axons at cerebellar glomeruli in the granule cell layer. (Gene Ontology, GO_0021683)
Link: http://amigo.geneontology.org/amigo/term/GO:0021683
